JAG1 (Homo sapiens): relations recorded in MSigDB transcription factor motif sets

JAG1 has its expression controlled by AHR; ARNT; ATF4; CDX2; CREB1; ELF2; ELK1; FOXA1; FOXN1; FOXO1; FOXO4; GTF2A1; GTF2A2; LEF1; LMO2; MAZ; MYOD1; NFE2L1; NHLH1; NRF1; PAX2; POU1F1; POU2F1; REPIN1; SP1.
JAG1 has its expression controlled by TCF3; ZEB1.